# Lrig1

Organism: Mus musculus
Source: miEAA, miRTarBase mature

microRNAs (2):
mmu-miR-743a-3p, mmu-miR-743b-3p
